PFOCR Pathway Figure Associations 2023
Organism: Homo sapiens
Source: Harmonizome

PMC2556095__F4: E2F4, MYC, OVOL1
  TGFBeta-related signalling pathway controlling Myc activity in keratinocytes (Pathway Figure Optical Character Recognition, )
PMC3070659__F1: CNTF, DLK1, FOS, PTEN, SOCS3
  Representative axon regeneration-regulating pathways discovered in genetic model organisms (Pathway Figure Optical Character Recognition, )
PMC2819802__F1: BID, FADD, GADD45B, TNF, TRADD, TRAF2
  Activation of apoptotic and survival pathways by TNF (Pathway Figure Optical Character Recognition, )
PMC2871738__F3: BAX, HTRA2, PARL, PINK1, TRAP1
  Role of the major PD-associated genes in mitochondrial dysfunction (Pathway Figure Optical Character Recognition, )
PMC3014093__F3: WRN, XRCC1, XRCC4
  Upper panel (Pathway Figure Optical Character Recognition, )
PMC1852708__F6: CDC42, MYLK, NTRK1, PAK2, RAC1
  Illustration of key proteins in the Rho GTPase signal-transduction pathway, focusing on the KALRN, CDGAP, and MYLK genes (Pathway Figure Optical Character Recognition, )
PMC1664664__F2: FRS2, GRB2, JUN, RHO
  Neurotrophin signalling (Pathway Figure Optical Character Recognition, )
PMC2765277__F5: ASIP, CIT, GLS, MAL
  Amino acid producing elementary flux patterns (Pathway Figure Optical Character Recognition, )
PMC1356334__F7: NGF, SRC, TRPV1
  Alignment of sequences adjacent to Y200 for human TRPV1-4 (Pathway Figure Optical Character Recognition, )
PMC1489534__F3: ACE2, GAS1, GSC2, SPI1
  Regulation of cell wall gene expression during the cell cycle (A) and in response to external stimuli (B) (Pathway Figure Optical Character Recognition, )
PMC3153009__F3: FGF2, MMP2, NAMPT, TIMP1, TIMP2
  Main signaling pathways that mediate visfatin/PBEF/Nampt-induced endothelial cell proliferation and migration (Pathway Figure Optical Character Recognition, )
PMC3185699__F1: CD4, CXCR4, HDAC6, ITK, RHOA, TIAM1
  Proposed signaling pathway to the actin cytoskeleton during HIV-1 entry in T lymphocytes (Pathway Figure Optical Character Recognition, )
PMC3110678__F3: CLC, HEXA, HEXB
  SAT and PT domains of NSAS in aflatoxin B1biosynthetic pathway (Pathway Figure Optical Character Recognition, )
PMC2651172__F7: MTOR, PDK1, RHEB, TSC1, TSC2
  Possible site for alcohol-induced inhibition of muscle protein synthesis (Pathway Figure Optical Character Recognition, )
PMC2869556__F1: DHFR, MTHFR, MTR, MTRR
  Metabolic folate pathway (Pathway Figure Optical Character Recognition, )
PMC3227570__F9: BMP6, BMP7, BMPR2, SMAD4
  Divergent BMP signaling pathways controlling transcriptional and cytoskeletal responses (Pathway Figure Optical Character Recognition, )
PMC2844056__F5: BAD, STAT3, TRIM2
  Ingenuity pathway analysis of genes up regulated in ER+ cell in response to AA shows that the ERK/MEK pathway was significantly associated with ER+ (Pathway Figure Optical Character Recognition, )
PMC2897958__F4: CPT2, PCTP, TG, UCP1
  Regulation of Lipid and Glucose Metabolism by Phosphatidylcholine Transfer Protein (Pathway Figure Optical Character Recognition, )
PMC3044944__F6: APC, CDH1, KLF4, SMAD2, SMAD3
  Hypothetic model for TGF-Beta-regulated KLF4 proteolysis (Pathway Figure Optical Character Recognition, )
PMC2804818__F5: PDK1, PI3, PTAFR
  A summary of the ligand-mediated control of TRP53 expression via the PI3 kinase/AKT/MDM2 pathway (Pathway Figure Optical Character Recognition, )
PMC2928711__F9: AKT1, JAK2, SP1, STAT3
  Leptin upregulates VEGF in breast cancer via canonic and non-canonical signaling pathways and NFKB/HIF-1A activation (Pathway Figure Optical Character Recognition, )
PMC321618__F7: PLG, RHO, TH
  Statins and bacterial infection: model illustrating the effects of statins on S. enterica serovar Typhimurium infection (Pathway Figure Optical Character Recognition, )
PMC2699361__F1: BAD, BAX, TRAF2
  The ER-mitochondria apoptotic signalling pathway operating in cells devoid of mitochondrial BAK and BAX, and of ER-located BAX (Pathway Figure Optical Character Recognition, )
PMC3134613__F6: BDNF, EPHB2, FOS, FOXO3
  Specificity in neuronal activity-regulated gene transcription (Pathway Figure Optical Character Recognition, )
PMC2700428__F2: BMPR2, EGF, KDR
  Some cellular processes implicated in the pathogenesis of PAH (Pathway Figure Optical Character Recognition, )
PMC2897923__F3: CD44, KISS1, ROR2, STAT3, WNT5A
  Striking the Target in Wnt-y Conditions: Intervening in Wnt Signaling During Cancer Progression (Pathway Figure Optical Character Recognition, )
PMC3169997__F1: ADA, RASAL1, TGFB1
  Epithelial cell cycle arrest in G2/M and epigenetic changes in fibroblasts coordinately promote kidney fibrosis (Pathway Figure Optical Character Recognition, )
PMC3243049__F3: CHMP2B, MTOR, VCP
  The autophagy pathway is affected at different steps in the various types of dementias (Pathway Figure Optical Character Recognition, )
PMC2915454__F4: ABCG5, ABCG8, ACAT2, MTTP, NPC1L1
  Pathways underlying absorption of cholesterol from the intestinal lumen and its delivery to the liver (Pathway Figure Optical Character Recognition, )
PMC2886808__F1: FOXP3, JAK3, MTOR
  Signalling through growth factor receptors can activate the PI3K/Akt/mTOR pathway and the JAK3/STAT5 pathway (Pathway Figure Optical Character Recognition, )
